Compounds and their targets, DGIdb
Organism: Homo sapiens

VRC-01LS: CD4 (binder; ChEMBL)
CLENOLIXIMAB: CD4 (inhibitor; ChEMBL)
SEMZUVOLIMAB: CD4 (inhibitor; ChEMBL)
CEDELIZUMAB: CD4 (inhibitor; ChEMBL)
TRX-1: CD4 (inhibitor; ChEMBL)
PRILIXIMAB: CD4 (negative modulator; ChEMBL)
KELIXIMAB: CD4 (negative modulator; ChEMBL)
ZANOLIMUMAB: CD4 (other/unknown; ChEMBL, TTD, TdgClinicalTrial)
MONOCLONAL ANTIBODY SGN-14: CD40 (NCI)
TETANUS TOXOID: CD40 (NCI); CSF2 (NCI); CR1 (NCI)
PG102: CD40 (TdgClinicalTrial)
ISF35: CD40 (TdgClinicalTrial); CD40LG (TTD)
CDX-1140: CD40 (agonist; ChEMBL)
TENELIXIMAB: CD40 (agonist; ChEMBL)
GILORALIMAB: CD40 (agonist; ChEMBL)
SELICRELUMAB: CD40 (agonist; ChEMBL); CD40LG (TTD)
CD40 LIGAND: CD40 (agonist; ChEMBL, GuideToPharmacology)
SOTIGALIMAB: CD40 (agonist; ChEMBL, TTD)
CFZ533: CD40 (antibody; GuideToPharmacology, TTD)
ISCALIMAB: CD40 (inhibitor; ChEMBL)
PG-102: CD40 (inhibitor; ChEMBL); CD40LG (TTD)
BLESELUMAB: CD40 (inhibitor; ChEMBL, TTD)
DACETUZUMAB: CD40 (inhibitor; ChEMBL, TdgClinicalTrial)
ANTI-CD40 MONOCLONAL ANTIBODY CHI LOB 7/4: CD40LG (TTD)
ANTI-CD40/ANTI-MESOTHELIN BISPECIFIC ANTIBODY ABBV-428: CD40LG (TTD)
UltraCD40L: CD40LG (TTD)
BI 655064: CD40LG (TTD); CD40 (TTD)
AUTOLOGOUS PROSTATE CANCER ANTIGEN-EXPRESSING DENDRITIC CELL VACCINE BPX-101: CD40LG (TTD); CD40 (TdgClinicalTrial)
LUCATUMUMAB: CD40LG (TTD); CD40 (inhibitor; ChEMBL, TdgClinicalTrial)
AT-1501: CD40LG (inhibitor; ChEMBL)
RUPLIZUMAB: CD40LG (inhibitor; ChEMBL)
TORALIZUMAB: CD40LG (inhibitor; ChEMBL)
RAVAGALIMAB: CD40LG (inhibitor; ChEMBL); CD40 (TTD)
DAZODALIBEP: CD40LG (inhibitor; ChEMBL, TTD)
DAPIROLIZUMAB PEGOL: CD40LG (inhibitor; ChEMBL, TTD)
RG7356: CD44 (CIViC)
A-6: CD44 (TTD)
BIWA 4: CD44 (TTD)
BIVATUZUMAB: CD44 (binder; ChEMBL)
PF-03475952: CD44 (inhibitor; ChEMBL)
